Compound: betulinic acid
Species: Homo sapiens
Database: DSigDB
Evidence: PubChem bioassay activity

Targets (10):
- MDM2 (MDM2 proto-oncogene)
- UBA2 (ubiquitin like modifier activating enzyme 2): IC50 9.24 uM; IC50 13.16 uM
- DNMT1 (DNA methyltransferase 1)
- TDP1 (tyrosyl-DNA phosphodiesterase 1): Potency 3.6626 uM; Potency 5.8048 uM
- SAE1 (SUMO1 activating enzyme subunit 1): IC50 9.24 uM; IC50 13.16 uM
- UBE2I (ubiquitin conjugating enzyme E2 I): IC50 9.24 uM; IC50 13.16 uM
- MDM4 (MDM4 regulator of p53)
- STK33 (serine/threonine kinase 33)
- DRD2 (dopamine receptor D2)
- CFTR (CF transmembrane conductance regulator)
